Gene set: Eye-macrophage
Species: Homo sapiens
Database: Harmonizome dataset Tabula Sapiens Gene-Cell Associations
Description: macrophage from eye associated with CL_0000235 (Tabula Sapiens)
Set type: cell type
Association: gene-cell type associations by differential expression of gene across cell types
Measurement: gene expression by RNA-seq

Genes (100):
MERTK, SLC2A5, F13A1, MAN1A1, TEX14, INSIG1, CCL3L1, MAFB, STAB1, SCN9A, ABL2, TMEM236, RNASE1, LYVE1, MRC1, TNF, CPM, CD83, MAF, P2RX7, MYO7A, PLTP, CD209, SLC18B1, KRTAP19-8,
CD163, FOLR2, DAND5, GABRB2, TRIM72, SIGLEC1, LILRB5, CCL4L2, CRYBB2, HSPH1, FCGR2B, CXCL8, SLCO2B1, FCGR2A, HS3ST2, HMOX1, HIPK4, FCGBP, C1QA, EFNA2, CTSB, TTN, MCOLN1, CSF1R, TSLP,
CCDC141, LGMN, CRYBA4, SLC1A3, DNAJA4, ABCA1, PRPS2, FMN1, CCL18, ENO3, CD200R1, ICAM5, COLEC12, KCTD12, PLXND1, MS4A4A, C1QB, TPM1, POPDC2, TTYH3, PLEK, TFRC, CLEC4G, ABCA3, PEBP4,
NREP, MS4A6A, SYNPO2L, ADAP2, HSPA1B, NEFH, AKR1B1, TNIP3, HBA2, NRL, GAA, MYOM1, GAS2L3, ZG16B, MPPED2, CCL3, HBA1, HAMP, ICAM4, ACP5, SLC8A1, EHHADH, AMY2B, PDE6A, KHK
